negative regulation of cardiac cell fate specification
Xenopus laevis, Gene Ontology annotations

Any process that stops, prevents, or reduces the frequency, rate or extent of cardiac cell fate specification.

Identifier: GO:2000044
Parent terms: is a negative regulation of cell fate specification; is a negative regulation of cardiocyte differentiation; is a regulation of cardiac cell fate specification
Regulates: negatively regulates cardiac cell fate specification
Aspect: biological process
Evidence codes: IMP mutant phenotype

Genes annotated directly (1):
- wnt8a.L (Wnt family member 8A L homeolog): acts upstream of or within, IMP PMID:19862329
